Organism: Homo sapiens
Source: Gene Ontology annotations
Aspect: cellular component
Evidence codes: IBA biological aspect of ancestor; IDA direct assay; IEA electronic annotation

Genes annotated directly (6):
- BECN1 (beclin 1): located in, IDA PMID:23878393
- GRK2 (G protein-coupled receptor kinase 2): located in, IDA PMID:21983013
- HK2 (hexokinase 2): is active in, IDA PMID:18350175; IBA
- LRRK2 (leucine rich repeat kinase 2): located in, IDA PMID:16269541
- QTRT1 (queuine tRNA-ribosyltransferase catalytic subunit 1): located in, IEA
- QTRT2 (queuine tRNA-ribosyltransferase accessory subunit 2): located in, IEA

Genes annotated directly: is active in, IBA (4):
- GCK (glucokinase)
- HK3 (hexokinase 3)
- HK1 (hexokinase 1)
- HKDC1 (hexokinase domain containing 1)

GO term: cytoplasmic side of mitochondrial outer membrane
The leaflet of the mitochondrial outer membrane that faces the cytoplasm, including any protein embedded in, attached to, or peripherally associated with it.
Identifier: GO:0032473
Synonyms: cytosolic side of mitochondrial outer membrane; external leaflet of mitochondrial outer membrane; external side of mitochondrial outer membrane
Parent terms: is a cytoplasmic side of membrane; part of mitochondrial outer membrane
